Set: RRP5
Organism: Saccharomyces cerevisiae
Source: YeastEnrichr library PPI Hubs BioGRID 2018
Set type: interaction partners of the named gene

Genes (218):
NAF1, RRS1, NSA1, HMO1, BRX1, UTP10, YRA1, NOP16, RRP45, UTP14, UTP15, DRS1, NOP10, VAM6, NHP2, MRPL10, UTP21, DBF2, NOP58, NOC2, SDO1, SLS1, MIC26, NOB1, RPL18A,
RIX1, PDP3, NOG1, NOP12, MRD1, CIC1, RTG2, PSA1, UBP10, NAT1, EBP2, URB1, KIN4, RPL15A, UTP18, NSR1, MRT4, PRP43, RPA190, ERB1, RHO2, NOP2, RPA49, CDC33, FPR3,
RAD27, RPS3, MAK21, RRP9, RPL17B, CHD1, LSG1, SSB1, SOF1, MAK5, SAN1, MCK1, ISW1, URN1, SAM50, BMS1, RLP7, IPL1, RVS161, RRP12, RCK1, RPL7A, BUL2, RRP7, RTC1,
RDN37-1, RPL4B, DBP7, ESF2, CBC2, BUD21, PTK1, YTM1, RPA12, SFA1, ESP1, CKA1, DBP9, UTP6, SFL1, SNR17B, RPL27A, ULP2, YVH1, HCA4, PHO4, SPB4, PUF6, UTP9, ASH1,
NAB2, PWP1, HHT1, BFR1, HHT2, SUP35, NOP19, RPS8A, RPL37B, NOP15, IRC20, LYS20, HSL1, IME2, YCK1, TOM1, NOP56, RPA135, RPB3, RSA3, UBC9, RPL20A, RPL37A, NOP13, ENP1,
BCK1, LOC1, PUF2, IMP4, RPL17A, RPS4A, SGN1, SNR17A, YRF1-1, NIP7, BRE5, KSS1, NOP4, TMA108, UTP7, PWP2, TOM71, MYO1, NNK1, SMT3, NOP9, MPP10, SSB2, PAT1, HAS1,
RPA43, NOC4, GAR1, KRR1, SGV1, RPL5, UTP22, THO1, SNU13, MPP6, TPK1, GAL4, ECM16, RDN18-2, ATG1, NAN1, YCK2, UTP4, SAT4, UBP3, DHH1, CBF5, UTP8, RRP5, DBP3,
FUN12, SPP382, CSE4, MAK11, TRM112, REX4, SPT5, DSN1, RPL1A, HTB2, SSF1, TIF6, KSP1, NOP14, NOP6, SSA2, SCC4, NUG1, RDN37-2, RIX7, HSP104, RPC82, HTB1, ESF1, KRE33,
TPS1, KRI1, TRF5, CAP1, PAB1, KNS1, RRP1, LAS1, ROK1, IRE1, NOP1, UTP13, SBP1, NPL3, CRN1, NOP7, PTP3, RPF2
